Transcription factor: HELT (helt bHLH transcription factor)
Species: Homo sapiens
Database: ChEA3 tissue library, adipose
Content: genes co-expressed with the factor in samples of this tissue

Co-expressed genes (300):
RP11-167H9.1, UQCRHP1, KRTAP5-14P, RP11-132E11.4, RP11-762N20.1, OR8J2, RP11-656A10.1, RP6-166C19.22, RP11-356K22.1, RP11-395B20.2, IGLVIV-53, RPL37P21, USP9YP12, USP9YP27, FTH1P9, FAM166AP5, SURF6P1, RP11-989E6.1, HSPE1P12, RP11-586K12.5, RP11-362M19.1, CTC-457E21.7, RP1-118J21.24, AC018696.4, CH17-333M13.2,
RP11-529A4.15, CTD-2008P7.7, RP4-657M3.2, RP11-275A14.1, RP11-298E10.1, CTD-2616J11.15, RP11-379J13.1, SQSTM1P1, RP11-281H11.2, RPS17P17, RP11-758M4.3, RP11-390C19.1, OR5H5P, RP11-75N20.2, RP11-643N23.1, RP11-552J9.14, CTD-2526A2.5, FAM197Y1P, OR1M4P, RP11-82O2.2, AARS1P1, ABC8-43014700C16.1, AC005042.1, AC006335.10, AC006499.9,
AC007322.3, AC007322.5, AC007742.3, AC008622.1, AC009121.1, LINC03052, AC010086.5, AC010141.8, AC010154.2, AC010518.3, AC011380.1, AC012363.1, AC016734.1, AC017019.1, AC018902.1, AC022210.1, AC026449.1, AC055866.1, AC063956.1, AC063956.2, AC069157.1, AC069499.1, AC073130.2, AC087651.1, AC091304.1,
AC097463.2, AC098784.1, AC104581.1, AC105009.1, AC126407.1, AC127391.3, AF196972.10, AL049872.1, AL133475.1, AL135842.1, AL138751.1, AL158839.1, AL162426.1, AL356135.1, AP000350.7, AP001506.1, AP001888.1, BTG4P1, CDY12P, CDY13P, CDY15P, CDY19P, CDY8P, CH17-184J24.2, CH17-184J24.3,
CH17-184J24.4, CH17-184J24.5, CH17-220P3.1, CH17-220P3.2, CH17-220P3.3, CH17-223I5.1, CH17-223I5.7, CLUHP2, COX6CP8, CR759815.1, CR847794.1, CT476828.1, CT476828.10, CT476828.12, CT476828.13, CT476828.14, CT476828.15, CT476828.16, CT476828.17, CT476828.18, CT476828.19, CT476828.2, CT476828.23, CT476828.24, CT476828.25,
CT476828.3, CT476828.4, CT476828.6, CT476828.7, CT476828.8, CT476828.9, CT47A10, CT47A2, CT47A3, CT47A4, CT47A5, CT47A6, CT47A8, CT47A9, CTA-125H2.3, CTD-2031P19.4, CTD-2057D4.2, CTD-2194M22.1, CTD-2230M5.1, CTD-2526A2.6, CTD-3216D2.4, CU104787.1, DASS-23B5.2, DAZ3, DEFB105B,
DEFB106B, DEFB113, DEFB117, DNAJC19P3, DNM1P30, DUX4L10, DUX4L11, DUX4L12, DUX4L14, DUX4L15, DUX4L21, DBET, FABP5P13, FCF1P9, GNG5P1, GS1-309P15.3, GU182338.2, GU182343.7, GU182353.5, GU182354.3, GU182354.5, GU182355.5, GU182358.3, GU182360.3, HLA-N,
HSFY6P, HSFY7P, HSFY8P, IGHD1-1, IGHD1-14, IGHD1-20, IGHD1-26, IGHD1-7, IGHD1OR15-1A, IGHD1OR15-1B, IGHD2-21, IGHD2OR15-2A, IGHD2OR15-2B, IGHD3-16, IGHD3-22, IGHD4-11, IGHD4-17, IGHD4-23, IGHD4-4, IGHD4OR15-4A, IGHD4OR15-4B, IGHD5-12, IGHD5-18, IGHD5-24, IGHD5-5,
IGHD5OR15-5A, IGHD5OR15-5B, IGHD6-13, IGHD6-19, IGHD6-25, IGHD6-6, IGHD7-27, IGHV1OR16-2, IGHVII-1-1, IGHVII-15-1, IGHVII-26-2, IGHVII-46-1, IGHVII-49-1, IGHVII-53-1, IGHVII-62-1, IGHVII-65-1, IGHVII-67-1, IGHVIII-22-2, IGHVIII-25-1, IGHVIII-26-1, IGHVIII-47-1, IGHVIII-5-1, IGHVIII-5-2, IGHVIII-67-2, IGHVIII-82,
IGHVIV-44-1, IGKV1-22, IGKV1-35, IGKV2-19, IGKV2-38, IGKV2D-19, IGKV2D-36, IGKV3-34, IGLV3-30, IGLV3-31, IGLVI-42, IGLVIV-66-1, IGLVVI-22-1, KB-1582A10.2, KRT18P53, KRTAP19-10P, KRTAP19-11P, KRTAP19-9P, KRTAP20-4, KRTAP9-10P, KRTAP9-11P, KSR1P1, LL22NC03-23C6.15, LL22NC03-84E4.8, MED13P1,
MICG, MOB1AP2, MRPS18BP1, MTCO1P56, MTCO2P32, MTCO3P46, MTND1P1, MTND2P3, MTND3P3, MTND6P1, NMTRS-TGA3-1, NUP210P2, OFD1P13Y, OFD1P16Y, OFD1P9Y, OR2AD1P, OR2AS2P, OR2B4P, OR4M2, OR5T1, OR5T2, OR5T3, OR8I4P, PGBD4P5, PRAMEF28P,
PRAMEF35P, PRYP2, RAB9AP2, RAB9AP5, RBBP4P6, RBMY2KP, RBMY3AP, REXO1L5P, REXO1L9P, RP1-197O17.3, RP1-300I2.3, RP1-37N7.7, RP1-66C13.1, RP1-66C13.2, RP1-81D8.6, RP1-85D24.4, RP1-91N13.1, RP11-105L10.1, RP11-108F14.1, RP11-110F24.1, RP11-118E9.1, RP11-12K11.1, RP11-1437A8.2, RP11-1437A8.7, RP11-144A16.5
